Organism: Rattus norvegicus
Source: miEAA, GO Annotations indirect mature

microRNAs (6):
rno-miR-138-5p, rno-miR-140-5p, rno-miR-200a-3p, rno-miR-34a-5p, rno-miR-93-5p, rno-miR-9a-5p

microRNA set: positive regulation of skeletal muscle cell proliferation (GO:0014858)
